GO term: inorganic triphosphate phosphatase activity
Species: Mus musculus
Database: Gene Ontology annotations
Description: Catalysis of the reaction: H2O + inorganic triphosphate = diphosphate + phosphate.
Identifier: GO:0050355
Synonyms: tripolyphosphatase activity
Parent terms: is a pyrophosphatase activity
Aspect: molecular function
Evidence codes: IEA electronic annotation; ISO sequence orthology; ISS sequence or structural similarity

Genes annotated directly (2):
- Prune1 (prune exopolyphosphatase): enables, IEA
- Rngtt (RNA guanylyltransferase and 5'-phosphatase): enables, ISS; IEA; ISO
